Organism: Schizosaccharomyces pombe
Source: Gene Ontology annotations
Aspect: molecular function
Evidence codes: IMP mutant phenotype

Genes annotated directly (1):
- mae1 (plasma membrane malate/succinate:proton symporter Mae1): enables, IMP PMID:8750236

GO term: malonate(1-) transmembrane transporter activity
Enables the transfer of malonate(1-) from one side of a membrane to the other.
Identifier: GO:1901239
Parent terms: is a dicarboxylic acid transmembrane transporter activity
